regulation of TORC2 signaling
Saccharomyces cerevisiae S288C, Gene Ontology annotations

Any process that modulates the frequency, rate or extent of TORC2 signaling.

Identifier: GO:1903939
Synonyms: regulation of TORC2 signal transduction
Parent terms: is a regulation of TOR signaling
Regulates: regulates TORC2 signaling
Aspect: biological process
Evidence codes: NAS non-traceable author statement

Genes annotated directly (7):
- FAR10 (Far10p): involved in, NAS PMID:38452140
- FAR11 (Far11p): involved in, NAS PMID:38452140
- FAR3 (Far3p): involved in, NAS PMID:38452140
- FAR7 (Far7p): involved in, NAS PMID:38452140
- FAR8 (Far8p): involved in, NAS PMID:38452140
- PPG1 (putative serine/threonine-protein kinase PPG1): involved in, NAS PMID:38452140
- VPS64 (Vps64p): involved in, NAS PMID:38452140

Complexes and other annotated entities (1):
- PPG1-FAR complex: involved in, NAS PMID:38452140
